# glycerolipid metabolic process

Organism: Homo sapiens
Source: Harmonizome dataset GO Biological Process Annotations 2023
Set type: biological process
Association: gene-biological process associations from curated gene annotations
Measurement: association by literature curation

The chemical reactions and pathways involving glycerolipids, any lipid with a glycerol backbone. Diacylglycerol and phosphatidate are key lipid intermediates of glycerolipid biosynthesis. (Gene Ontology, GO_0046486)

Genes (10):
- DGKA (diacylglycerol kinase alpha)
- DGKB (diacylglycerol kinase beta)
- DGKG (diacylglycerol kinase gamma)
- DGKQ (diacylglycerol kinase theta)
- DGKZ (diacylglycerol kinase zeta)
- GAL3ST1 (galactose-3-O-sulfotransferase 1)
- PGPEP1 (pyroglutamyl-peptidase I)
- PIP5K1A (phosphatidylinositol-4-phosphate 5-kinase type 1 alpha)
- PLA2G15 (phospholipase A2 group XV)
- PNPLA3 (patatin like domain 3, 1-acylglycerol-3-phosphate O-acyltransferase)

Link: http://amigo.geneontology.org/amigo/term/GO_0046486
